REST (RE1 silencing transcription factor)
Homo sapiens, TransmiR v3, ChIP-seq

Level 1: binding at a predicted promoter (409):
hsa-mir-1302-3, hsa-mir-5188, hsa-mir-6881, hsa-mir-4646, hsa-mir-3155a, hsa-mir-4632, hsa-mir-1471, hsa-mir-3646, hsa-mir-6829, hsa-mir-548d-2, hsa-mir-6777, hsa-mir-10396b, hsa-mir-4508, hsa-mir-5187, hsa-mir-5087, hsa-mir-320b-2, hsa-mir-3925, hsa-mir-618, hsa-mir-6828, hsa-mir-7854, hsa-mir-4669, hsa-mir-196a-1, hsa-mir-548ac, hsa-mir-4687, hsa-mir-4739,
hsa-mir-7-2, hsa-mir-4257, hsa-mir-215, hsa-mir-5571, hsa-mir-4732, hsa-mir-4439, hsa-mir-1185-2, hsa-mir-301b, hsa-mir-6887, hsa-mir-7155, hsa-mir-29b-2, hsa-mir-6833, hsa-mir-3178, hsa-mir-5586, hsa-mir-6772, hsa-mir-219b, hsa-mir-7151, hsa-mir-6504, hsa-mir-4737, hsa-mir-1302-9, hsa-mir-9986, hsa-mir-548h-4, hsa-mir-6511b-1, hsa-mir-24-1, hsa-mir-3677,
hsa-mir-3179-4, hsa-mir-3180-3, hsa-mir-320b-1, hsa-mir-500b, hsa-mir-193b, hsa-mir-6081, hsa-mir-10393, hsa-mir-4487, hsa-mir-4773-2, hsa-mir-4756, hsa-mir-3529, hsa-mir-451a, hsa-mir-500a, hsa-mir-3679, hsa-mir-6810, hsa-mir-33b, hsa-mir-550a-1, hsa-mir-1185-1, hsa-mir-6773, hsa-mir-5689, hsa-mir-6859-2, hsa-mir-759, hsa-mir-4285, hsa-mir-3158-2, hsa-mir-7976,
hsa-mir-9898, hsa-mir-640, hsa-mir-5787, hsa-mir-940, hsa-mir-661, hsa-mir-3179-1, hsa-mir-6867, hsa-mir-10527, hsa-mir-1915, hsa-mir-3059, hsa-mir-5704, hsa-mir-371b, hsa-mir-3648-1, hsa-mir-4645, hsa-mir-3190, hsa-mir-1302-10, hsa-mir-5186, hsa-mir-1208, hsa-mir-9900, hsa-mir-6784, hsa-mir-5584, hsa-mir-548at, hsa-mir-502, hsa-mir-12135, hsa-mir-6763,
hsa-mir-4731, hsa-mir-6132, hsa-mir-181d, hsa-mir-548b, hsa-mir-4531, hsa-mir-10397, hsa-mir-181c, hsa-mir-11401, hsa-mir-4654, hsa-mir-539, hsa-mir-129-2, hsa-mir-10522, hsa-mir-6728, hsa-mir-6724-3, hsa-mir-4522, hsa-mir-6511a-2, hsa-let-7i, hsa-mir-95, hsa-mir-4442, hsa-mir-4638, hsa-mir-4289, hsa-mir-1282, hsa-mir-1179, hsa-mir-4640, hsa-mir-655,
hsa-mir-4478, hsa-mir-3184, hsa-mir-3622a, hsa-mir-10400, hsa-mir-4678, hsa-mir-615, hsa-mir-26b, hsa-mir-3688-2, hsa-mir-4667, hsa-mir-551b, hsa-mir-194-1, hsa-mir-2682, hsa-mir-3664, hsa-mir-1225, hsa-mir-24-2, hsa-mir-4716, hsa-mir-23b, hsa-mir-4748, hsa-mir-3180-2, hsa-mir-137, hsa-mir-5010, hsa-mir-4440, hsa-mir-582, hsa-mir-132, hsa-mir-3675,
hsa-mir-381, hsa-mir-518e, hsa-mir-330, hsa-mir-12114, hsa-mir-6796, hsa-mir-4796, hsa-mir-1284, hsa-mir-3649, hsa-mir-1184-1, hsa-mir-8065, hsa-mir-544a, hsa-mir-6770-1, hsa-mir-12126, hsa-mir-3678, hsa-mir-555, hsa-mir-3065, hsa-mir-1302-8, hsa-mir-10395, hsa-mir-208b, hsa-mir-556, hsa-mir-151a, hsa-mir-567, hsa-mir-92b, hsa-mir-7153, hsa-mir-10396a,
hsa-mir-7845, hsa-mir-518a-1, hsa-mir-6791, hsa-mir-4325, hsa-mir-526a-2, hsa-mir-12130, hsa-mir-107, hsa-mir-6073, hsa-mir-4726, hsa-mir-153-1, hsa-mir-5693, hsa-mir-874, hsa-mir-4462, hsa-mir-5707, hsa-mir-548q, hsa-mir-9-2, hsa-mir-5004, hsa-mir-6721, hsa-mir-638, hsa-mir-4520-2, hsa-mir-4486, hsa-mir-6770-2, hsa-mir-5194, hsa-mir-184, hsa-mir-3143,
hsa-mir-3928, hsa-mir-760, hsa-mir-4516, hsa-mir-3661, hsa-mir-4294, hsa-mir-6871, hsa-mir-4761, hsa-mir-501, hsa-mir-4712, hsa-mir-497, hsa-mir-3180-5, hsa-mir-12128, hsa-mir-6131, hsa-mir-10394, hsa-mir-212, hsa-mir-5191, hsa-mir-3648-2, hsa-mir-23a, hsa-mir-6885, hsa-mir-592, hsa-mir-103a-2, hsa-mir-3686, hsa-mir-12125, hsa-mir-9851, hsa-mir-5196,
hsa-mir-2467, hsa-mir-4254, hsa-mir-6508, hsa-mir-10401, hsa-mir-4530, hsa-mir-8082, hsa-mir-12118, hsa-mir-4758, hsa-mir-1181, hsa-mir-4514, hsa-mir-663a, hsa-mir-130b, hsa-mir-548v, hsa-mir-6730, hsa-mir-1538, hsa-mir-6787, hsa-mir-1258, hsa-mir-139, hsa-mir-6738, hsa-mir-6729, hsa-mir-3605, hsa-mir-7703, hsa-mir-649, hsa-mir-365a, hsa-mir-6842,
hsa-mir-4650-2, hsa-mir-29c, hsa-mir-548s, hsa-mir-1228, hsa-mir-3196, hsa-mir-3179-3, hsa-mir-6529, hsa-mir-3921, hsa-mir-5088, hsa-mir-4253, hsa-mir-1182, hsa-mir-185, hsa-mir-660, hsa-mir-6790, hsa-mir-550a-2, hsa-mir-617, hsa-mir-5708, hsa-mir-26a-1, hsa-mir-1302-2, hsa-mir-6806, hsa-mir-4441, hsa-mir-378d-2, hsa-mir-3188, hsa-mir-574, hsa-mir-3913-1,
hsa-mir-451b, hsa-mir-1286, hsa-mir-124-3, hsa-mir-3919, hsa-mir-10392, hsa-mir-885, hsa-mir-5692c-2, hsa-mir-4746, hsa-mir-4757, hsa-mir-7977, hsa-mir-12119, hsa-mir-3667, hsa-mir-4754, hsa-mir-2681, hsa-mir-568, hsa-mir-7152, hsa-mir-4503, hsa-mir-487b, hsa-mir-4701, hsa-mir-4797, hsa-mir-1913, hsa-mir-942, hsa-mir-4663, hsa-mir-9983, hsa-mir-4492,
hsa-mir-4455, hsa-mir-3179-2, hsa-mir-889, hsa-mir-3200, hsa-mir-3198-2, hsa-mir-3199-1, hsa-mir-146b, hsa-mir-1249, hsa-mir-6068, hsa-mir-4760, hsa-mir-548c, hsa-mir-10398, hsa-mir-1271, hsa-mir-133b, hsa-mir-4660, hsa-mir-4690, hsa-mir-7846, hsa-mir-6077, hsa-mir-195, hsa-mir-124-2, hsa-mir-1296, hsa-mir-12124, hsa-mir-3913-2, hsa-mir-5093, hsa-mir-122b,
hsa-mir-6825, hsa-mir-6775, hsa-mir-27a, hsa-mir-362, hsa-mir-5684, hsa-mir-6129, hsa-mir-7849, hsa-mir-188, hsa-mir-8089, hsa-mir-922, hsa-mir-8075, hsa-mir-5700, hsa-mir-6793, hsa-mir-326, hsa-mir-493, hsa-mir-1234, hsa-mir-4709, hsa-mir-3650, hsa-mir-4770, hsa-mir-7112, hsa-mir-4633, hsa-mir-6080, hsa-mir-4481, hsa-mir-548ai, hsa-mir-4664,
hsa-mir-639, hsa-mir-4800, hsa-mir-422a, hsa-mir-150, hsa-mir-548t, hsa-mir-3159, hsa-mir-144, hsa-mir-548f-3, hsa-mir-4734, hsa-mir-4681, hsa-mir-564, hsa-mir-6513, hsa-mir-6861, hsa-mir-1260a, hsa-mir-3180-4, hsa-mir-4322, hsa-mir-1262, hsa-mir-3180-1, hsa-mir-6872, hsa-mir-3137, hsa-mir-204, hsa-mir-4477a, hsa-mir-6124, hsa-mir-12136, hsa-mir-4740,
hsa-mir-1231, hsa-mir-11399, hsa-mir-3085, hsa-mir-3124, hsa-mir-3185, hsa-mir-124-1, hsa-mir-7978, hsa-mir-1243, hsa-mir-4316, hsa-mir-4256, hsa-mir-6511a-1, hsa-mir-128-1, hsa-mir-4672, hsa-mir-4705, hsa-mir-6757, hsa-mir-6845, hsa-mir-8070, hsa-mir-551a, hsa-mir-3659, hsa-mir-3183, hsa-mir-548ay, hsa-mir-27b, hsa-mir-151b, hsa-mir-6724-1, hsa-mir-3171,
hsa-mir-10a, hsa-mir-197, hsa-mir-6724-4, hsa-mir-3155b, hsa-mir-670, hsa-mir-532, hsa-mir-6799, hsa-mir-626, hsa-mir-4677

Level 2: binding at a promoter supported by high-throughput data (473):
hsa-let-7a-1, hsa-let-7c, hsa-let-7d, hsa-let-7f-1, hsa-let-7f-2, hsa-let-7g, hsa-mir-101-1, hsa-mir-101-2, hsa-mir-103a-1, hsa-mir-106b, hsa-mir-1180, hsa-mir-1226, hsa-mir-1227, hsa-mir-1233-1, hsa-mir-1233-2, hsa-mir-1236, hsa-mir-1237, hsa-mir-1238, hsa-mir-1244-1, hsa-mir-1248, hsa-mir-1252, hsa-mir-1253, hsa-mir-1254-1, hsa-mir-1255a, hsa-mir-1255b-2,
hsa-mir-1256, hsa-mir-125b-2, hsa-mir-126, hsa-mir-1270, hsa-mir-1273c, hsa-mir-1273d, hsa-mir-1277, hsa-mir-1278, hsa-mir-1281, hsa-mir-1285-1, hsa-mir-1288, hsa-mir-1289-1, hsa-mir-1290, hsa-mir-1291, hsa-mir-1292, hsa-mir-1293, hsa-mir-1295b, hsa-mir-1301, hsa-mir-1302-11, hsa-mir-1302-5, hsa-mir-1303, hsa-mir-1304, hsa-mir-1306, hsa-mir-1307, hsa-mir-130a,
hsa-mir-1322, hsa-mir-1343, hsa-mir-135b, hsa-mir-140, hsa-mir-142, hsa-mir-1469, hsa-mir-147b, hsa-mir-148b, hsa-mir-153-2, hsa-mir-1537, hsa-mir-1539, hsa-mir-15b, hsa-mir-16-2, hsa-mir-181a-1, hsa-mir-181a-2, hsa-mir-181b-1, hsa-mir-181b-2, hsa-mir-1825, hsa-mir-186, hsa-mir-187, hsa-mir-1908, hsa-mir-1909, hsa-mir-191, hsa-mir-1914, hsa-mir-192,
hsa-mir-193a, hsa-mir-194-2, hsa-mir-21, hsa-mir-2110, hsa-mir-2116, hsa-mir-218-1, hsa-mir-22, hsa-mir-223, hsa-mir-2277, hsa-mir-2278, hsa-mir-2355, hsa-mir-25, hsa-mir-28, hsa-mir-2861, hsa-mir-2909, hsa-mir-301a, hsa-mir-3064, hsa-mir-30b, hsa-mir-30c-1, hsa-mir-30d, hsa-mir-30e, hsa-mir-3115, hsa-mir-3117, hsa-mir-3119-2, hsa-mir-3120,
hsa-mir-3121, hsa-mir-3122, hsa-mir-3128, hsa-mir-3129, hsa-mir-3130-2, hsa-mir-3132, hsa-mir-3133, hsa-mir-3136, hsa-mir-3138, hsa-mir-3140, hsa-mir-3144, hsa-mir-3145, hsa-mir-3146, hsa-mir-3150a, hsa-mir-3152, hsa-mir-3153, hsa-mir-3157, hsa-mir-3158-1, hsa-mir-3160-1, hsa-mir-3163, hsa-mir-3165, hsa-mir-3175, hsa-mir-3189, hsa-mir-3191, hsa-mir-3193,
hsa-mir-3199-2, hsa-mir-32, hsa-mir-3202-1, hsa-mir-320a, hsa-mir-324, hsa-mir-339, hsa-mir-33a, hsa-mir-345, hsa-mir-3607, hsa-mir-361, hsa-mir-3611, hsa-mir-3614, hsa-mir-3615, hsa-mir-3618, hsa-mir-3620, hsa-mir-3651, hsa-mir-3652, hsa-mir-3653, hsa-mir-3654, hsa-mir-3655, hsa-mir-365b, hsa-mir-3662, hsa-mir-3666, hsa-mir-3671, hsa-mir-3680-1,
hsa-mir-3684, hsa-mir-375, hsa-mir-3909, hsa-mir-3912, hsa-mir-3917, hsa-mir-3929, hsa-mir-3935, hsa-mir-3940, hsa-mir-3944, hsa-mir-3960, hsa-mir-423, hsa-mir-424, hsa-mir-425, hsa-mir-4258, hsa-mir-4260, hsa-mir-4263, hsa-mir-4274, hsa-mir-4287, hsa-mir-4295, hsa-mir-4301, hsa-mir-4306, hsa-mir-4307, hsa-mir-4308, hsa-mir-4315-2, hsa-mir-4323,
hsa-mir-4326, hsa-mir-4424, hsa-mir-4434, hsa-mir-4435-1, hsa-mir-4435-2, hsa-mir-4438, hsa-mir-4444-1, hsa-mir-4448, hsa-mir-4449, hsa-mir-4452, hsa-mir-4453, hsa-mir-4458, hsa-mir-4459, hsa-mir-4461, hsa-mir-4467, hsa-mir-4470, hsa-mir-4476, hsa-mir-4482, hsa-mir-4485, hsa-mir-4498, hsa-mir-449a, hsa-mir-449b, hsa-mir-449c, hsa-mir-4506, hsa-mir-450a-1,
hsa-mir-450a-2, hsa-mir-450b, hsa-mir-4511, hsa-mir-4512, hsa-mir-4515, hsa-mir-4519, hsa-mir-4523, hsa-mir-4525, hsa-mir-4528, hsa-mir-454, hsa-mir-4540, hsa-mir-455, hsa-mir-4639, hsa-mir-4642, hsa-mir-4644, hsa-mir-4647, hsa-mir-4648, hsa-mir-4651, hsa-mir-4653, hsa-mir-4655, hsa-mir-4657, hsa-mir-4659a, hsa-mir-4666a, hsa-mir-4676, hsa-mir-4680,
hsa-mir-4685, hsa-mir-4688, hsa-mir-4691, hsa-mir-4695, hsa-mir-4698, hsa-mir-4700, hsa-mir-4706, hsa-mir-4720, hsa-mir-4722, hsa-mir-4723, hsa-mir-4725, hsa-mir-4727, hsa-mir-4729, hsa-mir-4730, hsa-mir-4738, hsa-mir-4741, hsa-mir-4743, hsa-mir-4744, hsa-mir-4745, hsa-mir-4750, hsa-mir-4751, hsa-mir-4753, hsa-mir-4755, hsa-mir-4765, hsa-mir-4771-2,
hsa-mir-4775, hsa-mir-4777, hsa-mir-4779, hsa-mir-4781, hsa-mir-4782, hsa-mir-4786, hsa-mir-4793, hsa-mir-4798, hsa-mir-4803, hsa-mir-4804, hsa-mir-486-1, hsa-mir-488, hsa-mir-491, hsa-mir-499a, hsa-mir-5000, hsa-mir-5001, hsa-mir-5009, hsa-mir-503, hsa-mir-5047, hsa-mir-5089, hsa-mir-5090, hsa-mir-5091, hsa-mir-5094, hsa-mir-5193, hsa-mir-542,
hsa-mir-544b, hsa-mir-548a-3, hsa-mir-548al, hsa-mir-548as, hsa-mir-548aw, hsa-mir-548d-1, hsa-mir-548e, hsa-mir-548l, hsa-mir-548o-2, hsa-mir-548u, hsa-mir-553, hsa-mir-554, hsa-mir-5579, hsa-mir-558, hsa-mir-5581, hsa-mir-5585, hsa-mir-5588, hsa-mir-5591, hsa-mir-562, hsa-mir-5682, hsa-mir-5690, hsa-mir-5692b, hsa-mir-5697, hsa-mir-5706, hsa-mir-571,
hsa-mir-578, hsa-mir-580, hsa-mir-581, hsa-mir-583, hsa-mir-586, hsa-mir-589, hsa-mir-590, hsa-mir-591, hsa-mir-593, hsa-mir-595, hsa-mir-597, hsa-mir-598, hsa-mir-607, hsa-mir-6070, hsa-mir-6084, hsa-mir-609, hsa-mir-611, hsa-mir-612, hsa-mir-6125, hsa-mir-614, hsa-mir-616, hsa-mir-6165, hsa-mir-623, hsa-mir-624, hsa-mir-625,
hsa-mir-628, hsa-mir-629, hsa-mir-630, hsa-mir-632, hsa-mir-635, hsa-mir-636, hsa-mir-637, hsa-mir-641, hsa-mir-643, hsa-mir-644a, hsa-mir-647, hsa-mir-648, hsa-mir-6501, hsa-mir-6505, hsa-mir-6509, hsa-mir-6512, hsa-mir-6514, hsa-mir-6515, hsa-mir-6516, hsa-mir-658, hsa-mir-659, hsa-mir-664a, hsa-mir-671, hsa-mir-6719, hsa-mir-6723,
hsa-mir-6726, hsa-mir-6734, hsa-mir-6737, hsa-mir-6739, hsa-mir-6741, hsa-mir-6743, hsa-mir-6747, hsa-mir-6748, hsa-mir-6749, hsa-mir-6750, hsa-mir-6751, hsa-mir-6752, hsa-mir-6755, hsa-mir-6758, hsa-mir-6759, hsa-mir-6764, hsa-mir-6766, hsa-mir-6768, hsa-mir-6769a, hsa-mir-6770-3, hsa-mir-6776, hsa-mir-6778, hsa-mir-6779, hsa-mir-6780b, hsa-mir-6781,
hsa-mir-6782, hsa-mir-6783, hsa-mir-6785, hsa-mir-6786, hsa-mir-6789, hsa-mir-6797, hsa-mir-6798, hsa-mir-6800, hsa-mir-6801, hsa-mir-6802, hsa-mir-6803, hsa-mir-6804, hsa-mir-6805, hsa-mir-6807, hsa-mir-6809, hsa-mir-6816, hsa-mir-6818, hsa-mir-6822, hsa-mir-6824, hsa-mir-6826, hsa-mir-6827, hsa-mir-6831, hsa-mir-6832, hsa-mir-6834, hsa-mir-6837,
hsa-mir-6838, hsa-mir-6840, hsa-mir-6841, hsa-mir-6843, hsa-mir-6844, hsa-mir-6846, hsa-mir-6848, hsa-mir-6849, hsa-mir-6850, hsa-mir-6851, hsa-mir-6852, hsa-mir-6853, hsa-mir-6857, hsa-mir-6859-1, hsa-mir-6859-3, hsa-mir-6862-1, hsa-mir-6862-2, hsa-mir-6864, hsa-mir-6865, hsa-mir-6866, hsa-mir-6868, hsa-mir-6869, hsa-mir-6873, hsa-mir-6874, hsa-mir-6875,
hsa-mir-6877, hsa-mir-6878, hsa-mir-6879, hsa-mir-6882, hsa-mir-6884, hsa-mir-6886, hsa-mir-6888, hsa-mir-6889, hsa-mir-6890, hsa-mir-6893, hsa-mir-6894, hsa-mir-6895, hsa-mir-7-1, hsa-mir-7-3, hsa-mir-708, hsa-mir-7106, hsa-mir-7109, hsa-mir-7111, hsa-mir-7113, hsa-mir-7157, hsa-mir-7161, hsa-mir-761, hsa-mir-762, hsa-mir-766, hsa-mir-7705,
hsa-mir-7855, hsa-mir-7856, hsa-mir-7974, hsa-mir-8055, hsa-mir-8063, hsa-mir-8066, hsa-mir-8072, hsa-mir-8077, hsa-mir-8485, hsa-mir-9-3, hsa-mir-921, hsa-mir-93, hsa-mir-933, hsa-mir-937, hsa-mir-939, hsa-mir-941-1, hsa-mir-941-2, hsa-mir-941-3, hsa-mir-941-4, hsa-mir-941-5, hsa-mir-943, hsa-mir-98, hsa-mir-99a
